# PD086032

Organism: Homo sapiens
Source: Probes & Drugs

Targets (8):
- AMPC: biochemical pActivity 4.05
- GAA (alpha glucosidase): biochemical pActivity 4.75
- KMT2A (lysine methyltransferase 2A): biochemical pActivity 4.7
- LMNA (lamin A/C): biochemical pActivity 6.6
- MAPT (microtubule associated protein tau): biochemical pActivity 5.15
- MEN1 (menin 1): biochemical pActivity 4.7
- NAT1 (N-acetyltransferase 1): biochemical pActivity 5.77
- NAT2 (N-acetyltransferase 2): cellular pActivity 5.72
